cyclin D3-CDK4 complex
Gallus gallus, Gene Ontology annotations

A protein complex consisting of cyclin D3 and cyclin-dependent kinase 4 (CDK4). Cyclins are characterized by periodicity in protein abundance throughout the cell cycle. Cyclin-dependent kinases represent a family of serine/threonine protein kinases that become active upon binding to a cyclin regulatory partner.

Identifier: GO:0097130
Parent terms: is a cyclin-dependent protein kinase holoenzyme complex
Aspect: cellular component
Evidence codes: IEA electronic annotation

Genes annotated directly (1):
- CCND3 (cyclin D3): part of, IEA
